# Pseudoexfoliation

Organism: Homo sapiens
Source: Human Phenotype Ontology gene annotations

Deposition of fibrillar material that can be found on all anterior segment structures bathed by aqueous humor.

Genes with this phenotype in their diseases (1):
- LOXL1 (lysyl oxidase like 1): exfoliation syndrome (OMIM:177650)

Identifier: HP:0012627
Parent terms: is a Abnormal anterior eye segment morphology
